# Distal lower limb amyotrophy

Organism: Homo sapiens
Source: Enrichr library DisGeNET
Set type: genes associated with a disease
Resource: https://www.disgenet.org

Genes (13):
MFN2, KDM5C, ATL1, FGD4, TFG, TPM3, TCAP, INF2, MPZ, GJB1, FLNC, LMNA, HSPB1
